# Dmtf1 (cyclin D binding myb like transcription factor 1)

Organism: Mus musculus
Source: TFLink, small-scale evidence

Targets (9):
- Areg (amphiregulin): inferred by curator [TRRUST]; PMID 19816943, 29087512
- Ccnd2 (cyclin D2): inferred by curator [TRRUST]; PMID 17237816, 29087512
- Cdkn2a (cyclin dependent kinase inhibitor 2A): inferred by curator [TRRUST]; PMID 17237816, 23938323, 29087512, 17546045
- Egr1 (early growth response 1): inferred by curator [TRRUST]; PMID 19816943, 29087512
- Ets1 (Ets proto-oncogene 1, transcription factor): inferred by curator [TRRUST]; PMID 29087512, 9786929
- Ets2 (Ets proto-oncogene 2, transcription factor): inferred by curator [TRRUST]; PMID 29087512, 9786929
- Junb (jun B proto-oncogene, AP-1 transcription factor subunit): inferred by curator [TRRUST]; PMID 19816943, 29087512
- Thbs1 (thrombospondin 1): inferred by curator [TRRUST]; PMID 19816943, 29087512
- Trp53 (transformation related protein 53): inferred by curator [TRRUST]; PMID 29087512, 22331460
